# Hepatic Insufficiency

Organism: Homo sapiens
Source: Rat Genome Database disease ontology annotations
Evidence codes: EXP inferred from experiment; ISO sequence orthology

Conditions in which the LIVER functions fall below the normal ranges. Severe hepatic insufficiency may cause LIVER FAILURE or DEATH. Treatment may include LIVER TRANSPLANTATION.

Genes annotated directly (10):
- ALB (albumin): EXP from CTD PMID:30026087
- CYGB (cytoglobin): EXP from CTD PMID:30026087
- FGF19 (fibroblast growth factor 19): ISO from CTD PMID:28673684
- KEAP1 (kelch like ECH associated protein 1): EXP from CTD PMID:30026087
- MAPK14 (mitogen-activated protein kinase 14): EXP from CTD PMID:30026087
- NFE2L2 (NFE2 like bZIP transcription factor 2): EXP from CTD PMID:30026087
- NOS2 (nitric oxide synthase 2): EXP from CTD PMID:30026087
- NOS3 (nitric oxide synthase 3): EXP from CTD PMID:30026087
- RELA (RELA proto-oncogene, NF-kB subunit): EXP from CTD PMID:30026087
- TGFB1 (transforming growth factor beta 1): EXP from CTD PMID:30026087

Further genes annotated to more specific terms (165):
AARS1, ABCB11, ABCB4, ABCC2, ABO, ACADM, ADH1A, ADH1B, ALMS1, ANGPT2, ANP32A, APOC2, ARG1, ASL, ASS1, ATG7, ATM, ATP7B, BAD, BRIP1, CASP12, CASP3, CASP8, CASP9, CAST,
CCL2, CCL20, CCL3, CCL4, CCL5, CD14, CD163, CD74, CDAN1, COL1A2, CPS1, CSF3, CXCL10, CXCL8, DGUOK, DLD, EIF2AK3, EPOR, ERN1, F2, F5, F7, FABP1, FAH, FAS,
FASLG, FBP1, FBP2, FGA, FOXP3, FST, G6PC1, G6PD, GABRA1, GABRB1, GABRG2, GALT, GC, GFER, GFM1, GFM2, GLUD1, GLUL, GNB1, GPNMB, GPT, GRIA1, GSN, GYS2, H4C1,
HBB, HGF, HIF1A, HLA-DQB1, HLA-DRB1, HMGB1, HMOX1, HSPA8, IDH1, IFNL3, IFNL4, IL10, IL18, IL1B, IL1RN, IL21, IL27, IL32, IL33R, IL6, INHBA, INS, INS-IGF2, INSR, KCNJ10,
KIT, KRT18, KRT8, LARS1, LDHA, LEP, LRP1, LTA, LTC4S, MAOA, MAOB, MAPK8, MDH1, MET, MGST2, MIR122, MIR146A, MIR221, MIR223, MPV17, MRPL44, MRPS22, MT-ATP8, NARS2, NBAS,
NOS1, OPRM1, ORM1, OTC, PANX1, PMM2, POLG, POMC, PPP1R15A, PRKDC, PSMD11, PTAFR, PTGS1, PTGS2, QDPR, RIDA, RINT1, RIPK3, RPS10, RPS6, RPS9, S100B, SCO1, SCYL1, SERPINC1,
TFAM, THBD, TLR3, TLR4, TNF, TNFRSF1A, TRMU, TSPO, UCP2, UGT1A1, VARS2, VEGFA, WARS2, XBP1, YARS1

Identifier: DOID:9004250
Synonyms: Liver Insufficiency
Parent terms: is a liver disease
Child terms with annotated genes: Small-For-Size Syndrome (3); Liver Failure (167)
